Organism: Aspergillus nidulans FGSC A4
Source: Gene Ontology annotations
Aspect: molecular function
Evidence codes: IBA biological aspect of ancestor; IEA electronic annotation

Genes annotated directly (1):
- ANIA_10054: enables, IBA; IEA

GO term: ketohexokinase activity
Catalysis of the reaction: ATP + D-fructose = ADP + D-fructose 1-phosphate.
Identifier: GO:0004454
Parent terms: is a phosphotransferase activity, alcohol group as acceptor; is a carbohydrate kinase activity
